gdp-mannose metabolic process
Homo sapiens, Harmonizome dataset GO Biological Process Annotations

The chemical reactions and pathways involving GDP-mannose, a substance composed of mannose in glycosidic linkage with guanosine diphosphate. (Gene Ontology, GO_0019673)

Link: http://amigo.geneontology.org/amigo/term/GO:0019673
Set type: biological process
Association: gene-biological process associations from curated gene annotations
Measurement: association by literature curation

Genes (9):
- DPM1 (dolichyl-phosphate mannosyltransferase subunit 1, catalytic)
- GFUS (GDP-L-fucose synthase)
- GMDS (GDP-mannose 4,6-dehydratase)
- GMPPA (GDP-mannose pyrophosphorylase A)
- GMPPB (GDP-mannose pyrophosphorylase B)
- GUK1 (guanylate kinase 1)
- MPI (mannose phosphate isomerase)
- PMM1 (phosphomannomutase 1)
- PMM2 (phosphomannomutase 2)
